sarcoidosis
Saccharomyces cerevisiae S288C, Alliance of Genome Resources disease annotations

A hypersensitivity reaction type IV disease characterized by the growth of collections of inflammatory cells (granulomas) in multiple organs.

Identifier: DOID:11335
Synonyms: Besnier Boeck disease; Besnier Boeck Schaumann Syndrome; Boeck's Disease; Boeck's Sarcoid; Boeck Disease; Boeck Sarcoid
Parent terms: is a lymphoproliferative syndrome; is a hypersensitivity reaction type IV disease
Child terms with annotated genes: pulmonary sarcoidosis (3)
Evidence codes: IEA electronic annotation

Associated genes (4):
- CTS2 (putative chitinase): marker via orthology, IEA based on CHIT1 (Hsa)
- SMF1 (divalent metal ion transporter SMF1): implicated via orthology, IEA based on SLC11A1 (Hsa)
- SMF2 (divalent metal ion transporter SMF2): implicated via orthology, IEA based on SLC11A1 (Hsa)
- SMF3 (putative divalent metal ion transporter SMF3): implicated via orthology, IEA based on SLC11A1 (Hsa)

Further genes annotated to more specific terms (2):
AAH1, HMX1
